# PMC7672319-mmc4.xlsx-ApoptosisMSigDB62 ORdeath-HAMAI APOPTOSIS VIA TRAIL DN

Organism: Homo sapiens
Source: Enrichr library Rummagene signatures
Set type: gene sets mined from supplementary tables of open-access papers
Resource: https://rummagene.com/

Labelled down (192):
FXYD5, HLA-DRB5, MYBPC2, ADRA2C, NR1H3, ARRB1, MRPL2, KLF2, S100A3, VAV3, FZD5, CDH2, USE1, MAGEA9B, GTPBP3, KCNA5, H1-10, MNMIP1, BARX1, RPS6KA1, TRIM16L, CACNA1E, COA7, CCL19, SLCO4A1,
STX6, PLTP, H2AC8, UCHL1, MAGEE1, PTPRF, KCNG1, TRPM4, RPP25, BRSK1, GDF15, TRIM46, ISYNA1, FOXB1, STK16, SMARCD2, BCL3, PCK2, FOXF2, PYCR1, SLC15A3, LHPP, MAGEA2B, SLC29A1, PLAUR,
ERBB2, TWIST2, COL6A1, CDC34, KYNU, ECHDC3, MAGEA1, HIF1A, ANGPTL4, TIMP3, OSCAR, SHC1, CISH, SH3BP1, TMEM45A, FOXD2, DHRS2, TYMP, SSTR2, HLA-DRB4, SLC39A4, MAGEA12, TERT, SGSH, TRIM16,
ADA, ISG15, BATF3, HEYL, ARAP3, TXNIP, HTR1A, GRWD1, SOX4, MAGEC2, FOXS1, LIMD2, NOL3, CYBA, MAGEA8, TNNT1, SH3GL3, GALC, SPHK1, FSTL3, MAPK8IP2, SERPINB1, PPP1R14A, FHOD1, IL4R,
POLR3E, CCKBR, MAOA, H2AC4, BEGAIN, NRAP, CXCR3, DDAH2, F12, IFITM3, ATCAY, GSE1, BLCAP, FBLN1, SFRP1, APOE, SLC5A6, CD19, ZNF329, IMPDH1, MAGEA4, MEPCE, ZSCAN10, MTA1, ICAM1,
UBIAD1, IFITM2, PHLDA2, MAGEA9, TAGLN2, SAC3D1, SYNGR4, GRIN1, GFOD1, SLC16A5, LRRC14, SERPINH1, POMK, PARD6G, JUN, ASB2, SLC1A5, PCDH11Y, CHMP1A, MDK, KLK6, TMEM121, TNNI3, INF2, EFNA1,
FZD9, HOXB9, MAGEA10, EPS8L1, DEF6, SRD5A3, CCDC85B, MAGEA3, ZNF688, MAGEA2, PACSIN3, SLC27A5, EMILIN1, PRDM13, PCDHB2, SPACDR, ERF, HLA-DRB1, KMT5C, SEZ6L2, NLE1, VASP, MAGEA11, CFD, SNAPC2,
MAGEA6, IL24, SCLY, PAGR1, NMB, HLA-DRB3, STEAP3, PLEKHH3, ALDOC, FZR1, PGAM2, PCDH11X, TRAF4, SPON2, UTS2R, NCOR2, KISS1R

Study: PMC7672319
